microRNA set: sarcomerogenesis (GO:0048769)
Species: Mus musculus
Database: miEAA, GO Annotations indirect mature

microRNAs (4):
mmu-miR-363-5p, mmu-miR-501-5p, mmu-miR-5107-5p, mmu-miR-590-3p
